Gene list: Perindopril
Species: Homo sapiens
Database: Harmonizome dataset CTD Gene-Chemical Interactions
Description: An alpha-amino acid ester that is the ethyl ester of N-{(2S)-1-[(2S,3aS,7aS)-2-carboxyoctahydro-1H-indol-1-yl]-1-oxopropan-2-yl}-L-norvaline (Chemical Entities of Biological Interest Ontology, CHEBI_8024)
Link: http://ctdbase.org/detail.go?type=chem&acc=D020913
Set type: chemical
Association: gene-chemical associations by manual literature curation
Measurement: association by literature curation

Genes (26):
- TGFB1 (transforming growth factor beta 1)
- MMP9 (matrix metallopeptidase 9)
- SLC15A1 (solute carrier family 15 member 1)
- ACTA2 (actin alpha 2, smooth muscle)
- LEP (leptin)
- SLC15A2 (solute carrier family 15 member 2)
- AGT (angiotensinogen)
- RYR2 (ryanodine receptor 2)
- PDGFB (platelet derived growth factor subunit B)
- ALB (albumin)
- REN (renin)
- MMP2 (matrix metallopeptidase 2)
- ACE (angiotensin I converting enzyme)
- VWF (von Willebrand factor)
- SMAD3 (SMAD family member 3)
- IL10 (interleukin 10)
- IL6 (interleukin 6)
- BDKRB1 (bradykinin receptor B1)
- CCL2 (C-C motif chemokine ligand 2)
- IL1B (interleukin 1 beta)
- PPP3CA (protein phosphatase 3 catalytic subunit alpha)
- AGTR1 (angiotensin II receptor type 1)
- BDKRB2 (bradykinin receptor B2)
- KNG1 (kininogen 1)
- TNF (tumor necrosis factor)
- SMAD7 (SMAD family member 7)
